Organism: Homo sapiens
Source: MSigDB 2026.2.Hs, Human Phenotype Ontology

Members (7):
- DDX6 (DEAD-box helicase 6)
- DMRT2 (doublesex and mab-3 related transcription factor 2)
- KNSTRN (kinetochore localized astrin (SPAG5) binding protein)
- PIK3CD (phosphatidylinositol-4,5-bisphosphate 3-kinase catalytic subunit delta)
- PLD1 (phospholipase D1)
- PLXND1 (plexin D1)
- SRSF1 (serine and arginine rich splicing factor 1)

Set: HP_ABERRANT_RIGHT_SUBCLAVIAN_ARTERY
Aberrant right subclavian artery. Abnormal origin of the right subclavian artery from the descending aorta. The right subclavian artery normally arises from the brachiocephalic trunk, which divides into the right common carotid artery and right subclavian artery. [PMID:25105156]
Exact source: HP:0031632
